Organism: Homo sapiens
Source: Harmonizome dataset GeneRIF Biological Term Annotations
Set type: biological term
Association: gene-biological term associations from literature-supported statements describing functions of genes
Measurement: association by literature curation

Genes (8):
- KMT2A (lysine methyltransferase 2A)
- FGFR3 (fibroblast growth factor receptor 3)
- PCSK2 (proprotein convertase subtilisin/kexin type 2)
- CBX2 (chromobox 2)
- CBX4 (chromobox 4)
- DNMT3B (DNA methyltransferase 3 beta)
- ELAC2 (elaC ribonuclease Z 2)
- KDM5B (lysine demethylase 5B)

Gene set: hpc2
